Organism: Mus musculus
Source: CellMarker 2.0
Tissue: Brain
Condition: Glioblastoma

Marker genes (7):
- Cldn11 (claudin 11): experiment (PMID 33531372)
- Mbp (myelin basic protein): experiment (PMID 33531372)
- Mog (myelin oligodendrocyte glycoprotein): experiment (PMID 34857027)
- Mtag2 (metastasis associated gene 2): reported as MAG; experiment (PMID 34857027)
- Olig2 (oligodendrocyte transcription factor 2): experiment (PMID 33308315)
- Opalin (oligodendrocytic myelin paranodal and inner loop protein): experiment (PMID 33531372)
- Prg2 (proteoglycan 2, bone marrow): reported as MBP; experiment (PMID 34857027)

Cell type: Oligodendrocyte, Brain, Glioblastoma
Cell Ontology: CL:0000128
Papers: Characterization and oncolytic virus targeting of FAP-expressing tumor-associated pericytes in glioblastoma. Acta neuropathologica communications 2020 (PMID 33308315) | Premalignant Oligodendrocyte Precursor cell Stall in a Heterogeneous State of Replication Stress Prior to Gliomagenesis. Cancer research 2021 (PMID 33531372) | DropletQC: improved identification of empty droplets and damaged cells in single-cell RNA-seq data. Genome biology 2021 (PMID 34857027)
